# Rosenthal fibers

Organism: Homo sapiens
Source: Human Phenotype Ontology gene annotations

Thick, elongated, worm-like or corkscrew eosinophilic bundle that are found on H&E staining of the brain in the presence of long standing gliosis, occasional tumors, and some metabolic disorders.

Genes with this phenotype in their diseases (2):
- GFAP (glial fibrillary acidic protein): Alexander disease type I (ORPHA:363717, frequent)
- SNORD118 (small nucleolar RNA, C/D box 118): Leukoencephalopathy with calcifications and cysts (ORPHA:542310, frequent)

Identifier: HP:0100320
Synonyms: Rosenthal fibres
Parent terms: is a Cerebral inclusion bodies
